# endochondral

Organism: Homo sapiens
Source: Harmonizome dataset GeneRIF Biological Term Annotations
Set type: biological term
Association: gene-biological term associations from literature-supported statements describing functions of genes
Measurement: association by literature curation

Genes (30):
- POSTN (periostin)
- PTH1R (parathyroid hormone 1 receptor)
- MMP9 (matrix metallopeptidase 9)
- MMP13 (matrix metallopeptidase 13)
- ACAN (aggrecan)
- IKBKB (inhibitor of nuclear factor kappa B kinase subunit beta)
- STC2 (stanniocalcin 2)
- KLF5 (KLF transcription factor 5)
- CCN6 (cellular communication network factor 6)
- SOX9 (SRY-box transcription factor 9)
- VEGFA (vascular endothelial growth factor A)
- ADAMTS7 (ADAM metallopeptidase with thrombospondin type 1 motif 7)
- INPPL1 (inositol polyphosphate phosphatase like 1)
- SP7 (Sp7 transcription factor)
- TRPV4 (transient receptor potential cation channel subfamily V member 4)
- PTH2R (parathyroid hormone 2 receptor)
- LTF (lactotransferrin)
- GRN (granulin precursor)
- FGFR3 (fibroblast growth factor receptor 3)
- VHL (von Hippel-Lindau tumor suppressor)
- PTHLH (parathyroid hormone like hormone)
- FLNB (filamin B)
- SMURF2 (SMAD specific E3 ubiquitin protein ligase 2)
- RUNX2 (RUNX family transcription factor 2)
- GPC6 (glypican 6)
- MIR140 (microRNA 140)
- HIF1A (hypoxia inducible factor 1 subunit alpha)
- NKX3-2 (NK3 homeobox 2)
- BMP7 (bone morphogenetic protein 7)
- CHUK (component of inhibitor of nuclear factor kappa B kinase complex)
